Organism: Homo sapiens
Source: DisGeNET, curated associations
Class: Disease or Syndrome

Associated genes (14):
- CASP3 (caspase 3): score 0.30; CTD; 1 papers
- CAT (catalase): score 0.30; CTD; 1 papers
- CHRM2 (cholinergic receptor muscarinic 2): score 0.30; CTD; 1 papers
- GRM5 (glutamate metabotropic receptor 5): score 0.30; CTD; 1 papers
- HGF (hepatocyte growth factor): score 0.30; CTD; 1 papers
- INSR (insulin receptor): score 0.30; CTD; 1 papers
- LEPR (leptin receptor): score 0.30; CTD; 1 papers
- MME (membrane metalloendopeptidase): score 0.30; CTD; 1 papers
- MMP2 (matrix metallopeptidase 2): score 0.30; CTD; 1 papers
- MMP9 (matrix metallopeptidase 9): score 0.30; CTD; 1 papers
- NTF3 (neurotrophin 3): score 0.30; CTD; 1 papers
- SGK1 (serum/glucocorticoid regulated kinase 1): score 0.30; CTD; 1 papers
- TGFB1 (transforming growth factor beta 1): score 0.30; CTD; 1 papers
- TLR4 (toll like receptor 4): score 0.30; CTD; 1 papers

Disease: Diabetic Asymmetric Polyneuropathy
UMLS: C0393835
